Partial Trisomy
Homo sapiens, DisGeNET, all sources

UMLS: C1297882
Class: Congenital Abnormality

Score 0.3 or more (1):
CDKN2A

Score below 0.1, mostly text-mined (28):
HTC2, DYRK1A, CD38, KMT2A, ALK, ARSA, BDNF, CSF1, CSF1R, ERG, ETS2, FOXF2, FLNA, GAPDH, GATA1, GH1, MYC, PAFAH1B1, SOD1, HSPA13, TFF1, TYRO3, HAND2, PREB, DERL2,
PALB2, RTL6, FOXQ1
